# misoprostol

Organism: Homo sapiens
Source: DrugCentral

Targets (4):
- PTGER2 (prostaglandin E receptor 2): agonist; pKi 7.5; gpcr
- PTGER3 (prostaglandin E receptor 3): agonist; mechanism of action; pKi 8.1; gpcr
- PTGER4 (prostaglandin E receptor 4): agonist; pKi 7.6; gpcr
- PTGFR (prostaglandin F receptor): pKi 5.028; gpcr
